HAVCR2
Homo sapiens, miEAA, miRTarBase mature

microRNAs (30):
hsa-miR-6780a-5p hsa-miR-1273h-5p hsa-miR-30b-3p hsa-miR-450a-1-3p hsa-miR-3122 hsa-miR-6808-5p hsa-miR-3689a-3p hsa-miR-940 hsa-miR-6785-5p hsa-miR-30c-2-3p hsa-miR-7106-5p hsa-miR-302c-3p hsa-miR-6883-5p hsa-miR-30c-1-3p hsa-miR-1825 hsa-miR-6089 hsa-miR-6799-5p hsa-miR-3689b-3p hsa-miR-1827 hsa-miR-149-3p hsa-miR-6893-5p hsa-miR-6779-5p hsa-miR-887-5p hsa-miR-3689c hsa-miR-3913-5p
hsa-miR-6788-5p hsa-miR-520f-3p hsa-miR-1251-3p hsa-miR-4728-5p hsa-miR-6513-5p
